Organism: Mus musculus
Source: Alliance of Genome Resources curated wild-type expression
Aspect: anatomical structure

Genes expressed here (4):
- Nrp1 (neuropilin 1): (TS20, immunohistochemistry) PMID:8575331
- Tll1 (tolloid-like): (TS19, RNA in situ) PMID:10331975; (TS21, RNA in situ) PMID:10331975
- Nrg1 (neuregulin 1): (TS26, RNA in situ) PMID:9342050; (TS23, RNA in situ) PMID:9342050
- Kdr (kinase insert domain protein receptor): (TS20, RNA in situ) PMID:8287798

Structure: left atrium auricular region endocardial lining
Identifier: EMAPA:17317
Parent terms: is a left atrium endocardial lining; is a atrium auricular region endocardial lining; part of left atrium auricular region
